Organism: Mus musculus (genes given as human orthologs)
Source: Harmonizome dataset ChEA Transcription Factor Binding Site Profiles
Set type: transcription factor binding site profile
Association: gene-transcription factor binding site profile associations from low-throughput or high-throughput transcription factor functional studies
Measurement: association by data aggregation

Genes (1381):
LRRC9 RASL11A KCNAB3 SCN5A CDAN1 WDSUB1 OLFM1 GLP1R EVX1 ENOPH1 NUP133 NLRX1 CRK KCNC2 DHRS7 RNF44 WDR72 MAPKAPK2 PI4KA LRRC2 NAP1L4 BRSK2 EMILIN3 CCPG1 XYLB
MYRIP CACNA2D2 TRIM6 AMD1P2 HIBADH UQCRC1 DGAT1 ZNF438 IRX2 MND1 PLBD1 NEFL CARNMT1 PROM2 SYCP1 NAA25 SYCP3 FBXO41 EIF4E3 PCSK7 UBQLN1 ABAT ANKRD16 AGA TRIT1
RAVER2 SNX9 ST3GAL5 LYRM7 VTA1 AGPAT2 SLC25A3 GNAI1 THOC7 COL18A1 FAHD1 FXYD2 RETREG1 THAP1 DNAAF5 HOXA5 MAEL TMCO4 ATP5F1D TMEM11 CD79B B3GNT2 SPTSSA RFX1 GMPS
GABRD CAVIN3 ATP1A3 DIPK1B DGKE CRTAP CTSZ KAZN MTOR GFM1 NPHS1 AP4S1 LACC1 BUB1B CBFA2T2 UNG PCYT2 FAAH ECEL1 CLPSL2 NDUFA12 LHX2 KCTD7 AK2 SLC25A46
NIPAL1 FAM216A ICAM4 ACADL MTX2 DNAJC2 MTFP1 SLC25A13 RAB3A RNF128 ASAH1 TBX2 NUDT1 SPATS1 SLBP NCOA2 RGS7 RCAN1 HCFC1R1 MED13 DZANK1 TNRC6C MACROD1 DLD ETFB
BTBD6 YIF1B UQCRH ATG4D ALKBH2 UQCRQ CERS1 RELT NR4A3 ATPAF1 C16orf90 CCKBR SPRING1 CDNF ATP5MC3 H1-2 GNA12 HSF1 SCAMP1 VWA3A MANBA NDUFS6 OR10S1 NXNL2 PRPH
MT3 PDE11A SH3GLB2 YWHAB IL17RD BCLAF3 ALOX12P2 PLAU ABHD2 COBLL1 ZDHHC22 PTHLH MTA3 CWH43 TRIM27 UQCR11 CMC2 CDIP1 DNAJC28 LTBP1 CYTH3 NCK1 CADM2 RCSD1 SMPDL3B
AGGF1 LRP5 ACAT1 SULF1 ZNF106 TXNL4A MAFG DNAJC11 MRPS30 PPDPF HABP4 SMURF1 COQ9 CCDC68 ATG10 DPYS KIDINS220 SMARCB1 MFN2 MRPL44 A4GALT FAM171A1 MAPK8IP2 MC3R ADORA2A
SLC25A11 MIMS2 MYO5C NIBAN2 MAEA TESK1 GPR157 TPCN1 KCP C1QA TMEM106B MSI1 SULT4A1 NDUFC1 SYT13 SNAI1 TEX22 CCNB2 KLHL42 CDS2 SLC35D4 CCNJL NDUFAB1 DDT ACTN3
TDH COX11 TRIM35 IDH3B LENG8 TXNDC11 CSNK1D TTF2 CEP126 GRSF1 EPHX4 KHSRP GZF1 FMNL1 LEFTY2 ACSS2 CLASRP SLC3A2 MPC2 TMIE ZNF341 MTG1 GLB1 DDAH2 ATP5F1E
BRK1 CRAT RASA4 PLSCR2 BHLHE23 ARL5A ALDH5A1 RAP1GAP RBM45 FBH1 ETFA TOMM40 SKA3 CRIP2 PPP2R5A UBR5 PAQR9 ITPRIPL2 ZNF235 VCF1 HDDC3 CCT4 SUN3 RDH13 SYNJ2BP
NKX3-2 CCDC85A FN3K PRDX6 UBE3C PIGY UCP2 NT5M IPO7 TMEM70 COX6A1 JAGN1 DNAL4 REEP3 MKX RRM1 ATP5MJ FUT8 SPHK2 TRPV4 HASPIN ATRNL1 DIRAS1 FAM114A2 ENPP3
NDUFS2 PPTC7 HIGD1A CCNQ FAM81A PIGF ABCB10 CTSA ANLN RSPO1 TFAP2E SLC16A14 TFPI LYSMD3 GRIN2D TSPAN12 APLP2 CDKL5 NDUFA3 HCN3 AGL EDIL3 MAPK1IP1L LRRC34 TCP11
BTBD1 NMNAT3 COX4I1 SLC45A3 THAP4 TOB1 KLHDC2 KIF23 ALKBH4 PROM1 MCFD2 AP1B1 ANXA5 DENND4C EIF4E NRIP3 TATDN2 GALC PODXL CISD1 EEF2K PLPPR4 FOXRED1 PRR3 IMMT
RBPMS2 CXCL12 TTC19 UTF1 DAZAP2 PDSS1 ABHD11 SLC29A1 COX8A CCDC87 REV3L BAX ARL10 CPT1A ACO1 ZFP28 DEDD TAB1 ARMC8 MMP24 LAMC2 GIPC2 FUNDC2 STUM AFAP1L2
ATP2A2 TIMM9 GPR162 FOXO6 KCNK1 RRAGD SLC16A1 LYPD6B NHERF2 GOLT1A BOLA3 VDAC1 PGM2 CYB5R1 HEG1 NOTUM AIG1 TRMT2B COA7 MFN1 EPAS1 ME3 CDCA5 BASP1 ABI3
OGDH CLTC ALPG NR0B2 RTN3 C11orf16 AASDH MAP4 NAGS PON3 SRXN1 TRMT1L ANKMY2 TUBE1 NDUFS4 SLC25A36 NCOA1 HOXA11 MAPT DENND2B EIF5 URI1 CYP2U1 B3GNT9 HTR1A
HAUS8 OSTM1 SLC16A10 BPNT2 GLRX PLA2G12A IPO11 CANX TP53BP2 ELAVL2 CRHBP CPNE7 MRPL34 LONP2 TESC KANK1 PARP12 GAS2L1 ZMYND11 CIDEA ZNF598 SNX21 DCUN1D2 FGF18 HOXB1
IDH3A PPM1K BCAN RAB5IF SWAP70 NSUN4 ITM2B WWC1 SMIM3 HSF2 BRME1 COX7A2 COQ10A TIMM44 ATP8B3 TTC16 KLHL23 RBCK1 MBD3 NLGN3 FSCN1 PRMT1 CABP7 H6PD PURA
WDR18 MGRN1 THBS1 GANC MRPS28 CTNND2 VDAC3 ID3 LRRC7 DENND3 BCL3 GAPVD1 SETX BCR ACADS PHETA1 RPP25 USP6NL NDRG4 WHRN CDHR5 SLC2A8 TRAPPC10 TRIP13 CASZ1
NEURL2 TRIM25 UBR2 CDKN1C ZDHHC1 SLC60A2 HSD17B4 ABHD17C OTX1 MTRES1 ATP5ME ATP6V1C1 PPIF SELENOI SLC25A19 RGS7BP ANKMY1 PLAAT1 CXCL11 SPMIP6 SRSF2 ICOSLG USP19 TLCD5 SPPL2B
ATP2B1 KCNS2 SHANK3 HSPBAP1 SAFB2 MUTYH PYGM DFFA STYXL2 PDXK RNF139 CRABP1 CAMTA1 PEX12 CHP1 SNCB SMIM8 DNAJC15 AFG3L2 PAICS HEMK2 FBXO22 BCAM PITPNA SPPL2A
RAB34 KPNB1 CEND1 TIMM17A PAX1 PDE3A SPG7 SGTA TBC1D4 TRIP6 DUSP2 HRH2 VCL ERO1A UBE2R2 YBEY DEPDC5 SOD2 MIER1 FHOD3 VEGFB CCDC106 ZNF513 CBFB MAT2B
RPRD2 STT3B OGA STIM1 SLC25A10 NUAK2 TUBB3 SAMM50 POPDC1 FOXH1 NFE2L2 CLYBL CDS1 RAB23 RILPL1 ZNF664 RCHY1 GAS6 HES3 MGAT4B ASPM CABCOCO1 FZD8 NDRG3 C2CD2
PHB1 NDUFB2 NDUFB5 SPEG XTBD1 ALYREF COQ5 MBNL1 VPS51 MUL1 TLCD1 LGI3 KCNQ3 VAMP2 SH3BP5L AASS EGFR ENO2 PM20D2 EVA1B HMGN3 OXNAD1 EIF4E2 MRPL36 EPN1
FLT3 NUDT8 TMEM253 CALM2 MPIG6B PIP4P2 ABCB8 STMN1 NTNG2 BLTP3B MRPS33 FUT9 LMO2 FBXL22 TOMM70 PARP16 AP3B2 KANK4 ATP11B CKAP4 HDAC11 CASP3 NDST2 NLN AKT1
OXA1L ATCAY CHCHD7 LNPEP LEKR1 RAD51 ACVR2A ASPH PKP4 COX6C LDLRAP1 UQCRFS1 PAFAH1B2 ST6GALNAC1 WWP1 AK3 GCA SLC22A7 DBN1 ABCB9 GALT DBI EPHX2 POC1A BCL7A
MAGEB3 DES JMJD4 TCERG1 RDH14 OAF GDI2 BHLHA9 CDC45 RAB4A EYA3 SOCS5 MRPL47 NAAA CCSAP RASSF5 GOLPH3 XPR1 CALM3 FSD1L BIRC3 MAGI1 ASAP3 KIF16B CDK16
SYN2 ATP2B3 ZNF644 NUDT19 MRPL42 IWS1 NDUFB10 DDR1 RITA1 SLC27A4 MMP15 MLLT1 MESP1 MEAF6 INPPL1 TMEM14C UBE3B RAC2 LYNX1 EIF4A2 CDX1 RSBN1 TMEM41A PJA2 FOXR1
MLLT6 SFXN5 SOX13 PALM3 RHOT2 FSCN2 CDKL2 CD320 SHMT1 LRRC20 ZNF777 PPP4R3A IP6K2 COQ7 TPD52L2 RETSAT NTMT1 PLXDC1 NDUFB9 CIAO2B RAB14 PUS1 SMIM19 SIPA1L1 CFAP20DC
FLAD1 TTC39C SALL4 HIVEP3 HCFC2 IST1 SRF HS3ST6 ZNF770 PAQR7 WBP11 CUL7 DLAT GDF15 RALGAPB SDC3 EHD1 TIMP4 NIPSNAP1 UACA SETD1B MMAA USP16 PRELID3B GGNBP2
HAPLN4 UBXN8 GTPBP6 OGFOD3 FCHO1 NDUFAF4 PIGX CPLANE2 BRD2 NTAN1 WBP4 ENDOG MRPS2 COMTD1 ADORA1 KIF5C HACL2 PIMREG TTC9B MCRIP2 LGALSL TRARG1 USP21 SLC4A8 ANXA6
PARD3 PTGES2 DNAAF9 GMCL1 LIN7B CBX3 DMTN ZBTB7C CTNNA1 NACC1 MRPS35 PHYHD1 FBXO43 TAMM41 CD38 ZBTB4 AUH NIPSNAP2 COX7C CPZ SH3BP1 GAA HIC1 SMAP1 MINK1
RNF14 SPIN1 PPA2 GRPEL1 LDLRAD2 ARL8B EPB41L3 ZFR2 MRPL20 SLC36A1 GRIN2C PCNX1 NCS1 C1orf54 SMPDL3A MRPL4 GPC1 KLHL9 ANKRD28 SUMO3 UQCRC2 BAZ2A AKAP1 IDH1 ADSL
MAP4K2 NOTCH4 MRPL15 SOS1 PSTPIP1 PLEKHG1 CYC1 ZNF367 WWTR1 E2F2 NHSL3 IQGAP3 ADISSP PGAP4 MSX2 POLDIP2 ACTR6 UBL7 SIAH1 CSRP2 LMBRD1 TMEM229B NFS1 BMERB1 PMM1
KCTD8 SS18L2 DHRS7B SOWAHB CCDC185 RNF34 RNF146 KANSL3 LRPPRC CHST8 ETFRF1 VASH1 SLC25A12 NCCRP1 NAA50 DCT FZD5 ABCB6 EFR3A COX7A1 NDUFS8 BLOC1S5 RSPH1 MTCH1 NSD1
KLHL24 AGPS ALDH1A3 MSANTD1 NUB1 ACTN2 SLC27A3 CCDC32 SH2D4B POLR2M HSPD1 SFMBT2 TERB1 STARD5 SYNGR3 LPIN1 DLST PLEKHA1 PMF1 RAB35 NHEJ1 LRRFIP1 JHY RCC1 KCNG3
NDRG2 ATP5MC2 ATP1B1 DENND2C RCOR3 COX7A2L KLHDC7A MOCOS NUDT12 SDHA CERT1 DKK1 ADCK1 OR10AD1 JAKMIP1 ASPHD2 SPRED2 KLHDC8A RAC3 TP53INP2 COA5 TMEM143 PRDX3 MRS2 ANKRD13A
CEP68 ACTR3B PRADC1 ZDHHC5 LRRC47 ATP5PO APOF MASP2 CLVS2 C10orf53 POLG TSLIG3C PPP2R2D DHX35 NDUFS5 HPDL HTR3B MIDN KPNA1 TMEM184C ALAS1 NGF KRT80 RPS15 FBXO34
THBS2 RTTN TWNK ABTB2 GRM4 TXN2 BICD2 PRKAA2 SDHAF4 CTSB DNAJC27 UBE2F PAM16 GPR12 CMTM4 NEFH EEF1A2 COX5A SPECC1 SHROOM3 APOC1 UAP1L1 RRP1B TF NOP53
ECSIT LAMC3 MRPS5 MYBPH ELAVL1 COMT ASPA IGSF9B CNN2 INSM2 HRK CIAPIN1 DLX4 LBX1 MATK NNT FAF1 ALOX12 PLEKHB2 NLGN2 TMX2 ZRANB2 TMEM218 AHR ENPP4
LHFPL7 FASTK ST14 EMC3 STRIP2 ODC1 TFAM LETM1 CNIH4 CAVIN1 DDI2 GNG5 NDUFA5 MPV17L RASGRP1 CFL1 ATXN1 UCK2 SHISA2 CHD1L MRPS25 GSX1 ATAD1 TPST2 DSN1
SUCLA2 COX14 ATAD3A SYNGR1 PRX ZFP3 WTAP RANGRF C11orf68 SNX3 BRI3BP ZNF787 BLCAP FA2H GOLGA4 RAD54L CHCHD4 RABAC1 SRGAP1 MANSC1 PIM1 ACYP2 PTCD2 CDH3 SCN1B
CLUH AFG3L1P POFUT2 BLVRA CARD10 SIRPA RAB28 NINJ1 C1QL4 ATP7B ST6GAL1 SEC31B CIC FBXO21 PTGFRN ATP5MF CCN2 BLTP2 NDUFA9 LRRN4 HSDL2 RTL6 UNC119B GLS MAP3K1
LGALS3 ITGB3 PDHB PRDX1 GOLGA5 DNM1L LYRM4 CKB MIMS1 EPS15L1 CHD4 PARVB STRBP SEMA6C PLXNA4 LGR5 TP53INP1 RAB33B CHURC1 ZFP90 TRPM4 SDHC EOMES SDHD EEF2
RANBP1 COX5B CHKB MRPL40 RP1L1 RMND1 NDUFS3 OMP ACER3 UCKL1 ZDHHC7 ROPN1L RCC1L HMGCLL1 ARMC1 UBE2I EIF3A RHOBTB2 EPB41L4A UBE2M UQCR10 TPI1 AQP3 NDUFA6 CYB5B
CPNE5 BMP2K MGST3 DNAJA2 ERF RNF24 CSF2RA NDUFV2 MDH2 CPN1 KYNU TEX264 APBB1 AP1M2 FXN TNNI3 WWOX TIMM10 COX10 MCEE CCDC93 MAPK8IP3 LY6G5C ELOVL7 NAPRT
ZBTB43 FNDC10 KGD4 NDUFB8 PLAA TFF3 CHD5 UROC1 PDCD10 GLRX5 DHX15 LST1 ATP5F1B SNTA1 CC2D1A PGAM1 HAGHL CISH TRIM62 TNNI1 CAMK2N1 POLRMT C3orf62 PNKD ANKRD40
ANKRD13D RHBDL3 MIB2 ATP8B1 MAPK9 AZIN2 MTMR7 PSAP MOB2 C1QBP ZNF574 GAS2 SLC6A17 SPTBN2 ALDH1L1 SUCLG1 APOBEC2 PCOLCE N4BP3 EPM2AIP1 QRSL1 DACT2 KIF3B GPX4 CIAO2A
CX3CL1 STARD3NL GNB5 PCMTD1 SLC25A15 OXCT1 PHLDB2 ARK2N OPN3 SPA17 SUSD2 CBX7 PDE8B PDGFC PGAM2 EFNA4 UBE2W ZNF655 ADSS2 SLC23A2 MYH9 NCAPD2 SMG9 YWHAH TMEM151B
RMDN2 UQCRB MKKS PTPN3 RALGPS1 NPR3 GYPC GNG13 TLE6 AMPH MRPL12 ATP5MK WNT10A MTPAP USP43 FABP3 ZFP1 FBXO44 YWHAG MBD2 CAPRIN1 TBC1D22A GLI1 NMD3 RBFOX1
TIPARP KIF18A SOWAHA PDCL2 MDH1 TM6SF1 RAD23B CHCHD3 CWC15 OGDHL AAAS AKAP19 PROCA1 EXOC6 NRSN2 MTUS1 KRTCAP3 GARS1 HAUS4 UPP1 FKBP3 NDUFV1 RFXAP ST8SIA1 SMG5
MAP2K5 QSOX2 LRP10 FLNB AZI2 ACOT13 LIF MRPL58 CLIP2 UBE2G1 RNF4 CYP46A1 SHISA3 ADAR MME ARIH1 HDHD2 ALDOA SLC31A1 ZFAT GPBP1L1 ONECUT1 RAB6B TBL3 SEH1L
TSPAN32 CPE AARS2 WIPI1 SIPA1 SLC30A2 CRMP1 MATN1 RHD DLX3 CDC37L1 PNPLA8 B4GALT1 EIF2B4 PHLDA3 BNIP1 CNNM3 INIP PIGW SIK2 MCEMP1 CDV3 ZBTB8A SPSB4 RHOBTB3
TEPSIN CPPED1 PHACTR1 CHCHD10 EIF3L OSBPL11 ALPL MAP7D2 ATP5F1C SRRM2 NF2 RUSC2 NT5C SIRT3 SH3GL2 SMTNL2 SNRPN B4GALT5 NXPH3 TMEM38B NDUFA2 SUGT1 CHPT1 ABR DNAJC5
PTPN9 PRICKLE3 UBAC1 ITSN1 NDUFS1 ATP5F1A

Gene set: ESRRB-18555785-MESC-mouse
Study: PMID:18555785
